GO term: channel regulator activity
Species: Macaca mulatta
Database: Gene Ontology annotations
Description: Binds to and modulates the activity of a channel. A channel catalyzes energy-independent facilitated diffusion, mediated by passage of a solute through a transmembrane aqueous pore or channel.
Identifier: GO:0016247
Parent terms: is a transporter regulator activity
Child terms with annotated genes: channel inhibitor activity (30); channel activator activity (14); ion channel regulator activity (131)
Aspect: molecular function
Evidence codes: IBA biological aspect of ancestor; IEA electronic annotation

Genes annotated directly (2):
- NALF1 (NALCN channel auxiliary factor 1): enables, IBA; IEA
- SNF8 (SNF8 subunit of ESCRT-II): enables, IEA

Genes annotated directly: enables, IBA (7):
CACNG2 CACNG3 CACNG4 CACNG5 CACNG7 CACNG8 NALF2

Further genes annotated to more specific terms (135):
TMPRSS3, STOML1, CALM3, MRPS6, FKBP1B, WNK3, KCNE5, FHL1, ITPR1, KCNIP3, CACHD1, WWP2, LRRC55, CABP4, GLRX, KCNG4, KCNMB1, STK39, REM1, STAC, RASA3, GRM2, GSTM4, LAMP2, NEDD4,
DPP10, STIMATE, KCNAB1, DPP6, FXYD4, DLG1, GPD1L, KCNAB2, RANGRF, CALM1, SCN3B, KCNIP2, ATP2A3, LAMP1, CABP2, KCNS3, FXYD5, KCNIP4, SLC30A1, PTPN3, ATP2A2, ARFGAP2, FXYD7, KCNS1, CFTR,
STOML3, KCNV2, CACNB4, STAC2, KCNB1, BSND, KCNMB4, TMEM168, PHPT1, STIM2, STAC3, KCNIP1, LRRC26, FGF12, SGK2, FKBP1A, AKT1, SGK1, NHERF1, UNC93A, CACNG1, LOC114669762, FGF11, A0A5F7ZEM1, FXYD3,
BCL2, COMMD1, KCNMB2, WNK2, STOM, NEDD4L, CLCN2, SCN2B, PRKCB, A0A5F8AHW3, REM2, FXYD6, MICU1, GRM7, CALM2, STIM1, LOC100425888, SMDT1, KCNG3, WNK1, KCNB2, LRRC38, KCNE4, SCN4B, RRAD,
FGF14, GEM, WNK4, PCSK9, PRKG1, ADRB2, KCNV1, CHRNA7, FLNA, CACNG6, FGF13, STX1A, AMIGO1, TRAPPC1, PACSIN3, KCNG1, ARPP19, KCNG2, CAV3, MCUB, KCNS2, KCNMB3, CABP1, KCNE3, ACTN2,
FXYD1, SCN1B, SGK3, CACNB1, GRM3, AKAP9, OXSR1, GNB1, LRRC52, YWHAE
